# MAPK13 (mitogen-activated protein kinase 13)

Organism: Homo sapiens
Source: KEA3, NetworKIN library
Content: substrates predicted by NetworKIN

Predicted substrates (86):
SPAG9, PPARG, TAOK2, MBP, LRP2, DUSP1, MAPK8IP2, NCF1C, RASGRF1, PRKAR2A, TP53, TAOK1, AKT1, BRD1, JUNB, MAPK7, MAP2K7, PTPRR, EIF4EBP1, ELK4, UTF1, MAPK13, MAPK10, PRKAA2, RPS6KA4,
RCSD1, CDC5L, MAP2K6, DUSP9, MAP3K20, EEF2, ATF4, ATF2, NEFM, CDC25B, MAP2K4, SH3BP5, NEFL, RPS6KB2, TAB1, SRF, CD2BP2, PLA2G4A, FOSL2, EEF2K, DUSP10, NFATC2, IRF3, CARD9, NFATC3,
DUSP14, MAPKAPK2, MAPK8IP1, DUSP7, MEF2C, MAP3K5, TAB2, MAP3K10, MAP3K1, DDIT3, NEFH, MAPK8, MAPK12, MAPK9, HMOX1, DUSP16, RIPK2, MAP3K11, DUSP6, SMAD4, RPS6KB1, ELK1, MTOR, CCND1, RPS6KA5,
HSPB1, RPL12, JUN, ETV4, SNTA1, TAB3, NCF2, SMC4, PGR, FOS, MAPKAPK5
